Organism: Homo sapiens
Source: DisGeNET, all sources
Class: Finding

Score 0.1 to 0.3 (57):
- ASIC2 (acid sensing ion channel subunit 2)
- BNIP1 (BCL2 interacting protein 1)
- CACNA1D (calcium voltage-gated channel subunit alpha1 D)
- CAMK2D (calcium/calmodulin dependent protein kinase II delta)
- CAV1 (caveolin 1)
- FAT1 (FAT atypical cadherin 1)
- ITGA9 (integrin subunit alpha 9)
- KCND3 (potassium voltage-gated channel subfamily D member 3)
- MEIS1 (Meis homeobox 1)
- MKLN1 (muskelin 1)
- PAM (peptidylglycine alpha-amidating monooxygenase)
- SCN5A (sodium voltage-gated channel alpha subunit 5)
- SCN10A (sodium voltage-gated channel alpha subunit 10)
- SKI (SKI proto-oncogene)
- SLC8A1 (solute carrier family 8 member A1)
- TBX5 (T-box transcription factor 5)
- TTN (titin)
- WNT11 (Wnt family member 11)
- YES1 (YES proto-oncogene 1, Src family tyrosine kinase)
- DYSF (dysferlin)
- SH3PXD2A (SH3 and PX domains 2A)
- LPIN2 (lipin 2)
- FERMT2 (FERM domain containing kindlin 2)
- MRAS (muscle RAS oncogene homolog)
- PDZRN3 (PDZ domain containing ring finger 3)
- LRCH1 (leucine rich repeats and calponin homology domain containing 1)
- FRMD4B (FERM domain containing 4B)
- KIF13B (kinesin family member 13B)
- ZFPM2 (zinc finger protein, FOG family member 2)
- SIPA1L1 (signal induced proliferation associated 1 like 1)
- HSPB8 (heat shock protein family B (small) member 8)
- CNTN6 (contactin 6)
- LINC00470 (long independently transcribed non-coding RNA 470)
- PNO1 (partner of NOB1 homolog)
- SENP2 (SUMO specific peptidase 2)
- XPO4 (exportin 4)
- GAREM1 (GRB2 associated regulator of MAPK1 subtype 1)
- ARHGAP24 (Rho GTPase activating protein 24)
- OBSCN (obscurin, cytoskeletal calmodulin and titin-interacting RhoGEF)
- NAV2 (neuron navigator 2)
- PHLDB2 (pleckstrin homology like domain family B member 2)
- TJAP1 (tight junction associated protein 1)
- MYOCD (myocardin)
- C1QTNF7 (C1q and TNF related 7)
- TMEM182 (transmembrane protein 182)
- WIPF2 (WAS/WASL interacting protein family member 2)
- RUNDC3B (RUN domain containing 3B)
- FAAP20 (FA core complex associated protein 20)
- MICU2 (mitochondrial calcium uptake 2)
- LINC00880 (long independently transcribed non-coding RNA 880)
- ABCB5 (ATP binding cassette subfamily B member 5)
- MYBPHL (myosin binding protein H like)
- LINC00881 (long independently transcribed non-coding RNA 881)
- TTN-AS1 (TTN antisense RNA 1)
- COMETT (cytosolic oncogenic antisense to MET transcript)
- C1QTNF7-AS1 (C1QTNF7 antisense RNA 1)
- LINC01340 (long independently transcribed non-coding RNA 1340)

Disease: Electrocardiogram: P-R interval
UMLS: C0429087
